# ARAP1

Organism: Homo sapiens
Source: Harmonizome dataset Pathway Commons Protein-Protein Interactions
Set type: interacting protein
Association: protein-protein associations from low-throughput or high-throughput protein-protein interaction data
Measurement: association by data aggregation

ArfGAP with RhoGAP domain, ankyrin repeat and PH domain 1. The protein encoded by this gene contains SAM, ARF-GAP, RHO-GAP, ankyrin repeat, RAS-associating, and pleckstrin homology (PH) domains. In vitro, this protein displays RHO-GAP and phosphatidylinositol (3,4,5) trisphosphate (PIP3)-dependent ARF-GAP activity. The encoded protein associates with the Golgi, and the ARF-GAP activity mediates changes in the Golgi and the formation of filopodia. It is thought to regulate the cell-specific trafficking of a receptor protein involved in apoptosis. Multiple transcript variants encoding different isoforms have been found for this gene. [provided by RefSeq, Sep 2008] (NCBI Entrez Gene Database, 116985)

Genes (1192):
EHD1, FGD4, OSBPL10, COPZ1, PABPN1, CNOT1, ADRM1, UBE2M, EIF3L, DHX8, CHP1, SRSF2, UPF2, SNRPB2, SCAMP1, DUSP3, DOCK4, PTPN11, AP1M2, AP3D1, PRDX1, SRP19, SRI, EXOC1, MED4,
SEC22B, UCHL5, GNAS, PFKP, BCAP31, RAB21, TARS1, ARHGAP8, EIF5B, SPECC1L, SHB, TUBGCP2, TRAPPC3, TCP1, PTBP1, HLTF, SACM1L, RAE1, GSDME, CHD1L, AFDN, SNU13, PCBP2, HSP90B1, SYNE2,
APBB1IP, U2SURP, CNN2, HSPA5, PAK1, SNX2, ROCK2, MCM3, PAFAH1B3, POLR2E, COPG2, SRP68, ARIH2, PNN, AURKA, RALA, RHOF, SUPV3L1, CDC27, SPTBN1, AP1B1, CSNK2B, BTAF1, SNX18, MAPRE1,
STX12, G3BP2, RHOB, DIMT1, CDK4, DHX15, SMARCC2, XPO6, URGCP, RAP1GDS1, DDX23, KIFBP, PSMD11, KLC2, EXOC2, STAT5B, GAREM2, SNUPN, APP, EIF3H, NBN, WASL, SNW1, ANXA1, RUVBL2,
HNRNPA2B1, CTNNA1, NRBP1, NPM1, AFG2A, RPS18, IRS2, MDH2, VPS29, CHD8, HSP90AA1, CDK5, TAB1, SF3B1, DRG1, PSMD13, VPS37B, HELLS, MAP4K5, COPA, YWHAZ, COPS6, TUBB3, NUP37, STARD10,
VAMP7, VAMP3, RHOQ, DDX19A, PSMC6, SEC31A, GPRC5A, CSRP1, ETF1, SEPTIN11, SF3B3, NISCH, MACF1, U2AF2, NCAPH, POLE, DYNC1LI2, FGFR3, RPL4, PTK2, PPP2CA, NCKIPSD, EIF2B3, UBR4, USH1C,
EIF2S2, TRRAP, ABCF3, GAREM1, DCTN3, EXOC3, KIF21A, TLN2, NCAPG, BAZ1B, SNF8, CSNK1A1, GATAD2B, ADAM10, EIF2B5, NRAS, ETV6, CAPZA1, MAD1L1, PSMB2, NR2C2, RAB3GAP1, RBM4, ERLIN2, SCRIB,
SH3KBP1, RBX1, ERLIN1, ABCF1, SUGT1, WDR77, DNM1L, DNMBP, VPS36, HACD3, UBE2Q1, PSMC5, TNFRSF10A, RPS25, SNRPD3, IQGAP2, SEPTIN9, BYSL, RBMX, VPS25, TNFAIP8, DCTN1, CDIPT, HLA-C, MARK2,
RPS8, FERMT1, CAND1, IK, DGKQ, WDR5, ALDOA, RAB43, KRT18, TMPO, BCLAF1, ILF3, PTPN12, SMN2, FSCN1, TEC, CDK3, CCNB1, ARHGAP35, ATP5F1A, EIF2S1, ELMO2, PDLIM7, GOLPH3, RHOA,
UNC45A, PPP1CB, HTATSF1, YWHAB, MYH10, ARPC3, GNAI1, CPNE3, CAPG, EPHA2, NCOR1, ERRFI1, WIZ, PHB2, RABL6, AIDA, EXOC7, API5, RANBP17, DPF2, RPL38, STAT3, RBM10, TRAP1, ODR4,
CHD4, HSPA12A, GULP1, RABL3, VAPA, GAA, ARHGEF10L, ATR, UBA5, ZFYVE1, EIF3G, TOM1, TAP2, SF3B4, CSTF3, BTK, VCAM1, NAPA, HDAC2, SCAMP2, PLEKHA7, BOLA2, PRDX3, EPS15, STX16,
TTYH2, MRPS23, DDX6, KPNA2, SMAD4, ARL2, MAPK3, MAD2L1, PLEKHG3, SETX, PLK1, VRK1, LIMS1, SART1, IPO9, ASAH1, ARCN1, EIF4A1, CORO1C, GOSR2, RPL22, ANAPC1, SMARCA2, CLPX, RHOD,
FNBP1L, SMC1A, ULK3, RNF2, PIN1, PICALM, CDC42, HIP1R, AP2S1, VAMP8, EEF1A1, WIPF1, HNRNPF, SEPTIN10, CDC73, ATP6V1C1, RAB5A, LRCH4, GSK3B, TOX4, SMARCC1, SHROOM3, SRSF7, PIK3CA, PELP1,
LIN7C, SYNJ1, VPS33A, CLP1, RFC4, ATG5, RASL11A, USP9X, PRPF6, ABRAXAS2, RHOT2, FARSB, AP2M1, RPLP0, ACTN4, TYMS, FEN1, GCN1, KIF2A, RPN1, ATG7, MVP, AP1G1, BABAM2, SNX3,
MORF4L2, ZFPL1, ASPSCR1, RBM15, KLC4, PSMB6, FERMT3, ILF2, RPL7A, KRT33A, HSPB1, TUBA3E, RSF1, SSRP1, DDX17, SH2D5, STON2, BLM, MCM2, RPL19, HSPE1, TUBB1, NSUN5, CNBP, HDAC1,
YWHAQ, HNRNPAB, FRS2, NUP153, NONO, AP2B1, XPOT, GAB2, MAPK14, PPP1CA, MORF4L1, PABPC1, IGF2BP1, PTPRA, IPO5, VPS35, GRIPAP1, PKN2, KRT10, GATAD2A, HNRNPA3, PSEN1, MAPK8, NELFB, ORC3,
ZW10, WAPL, XPO4, DNM1, IMMT, PPP1R7, NR2F6, NUP50, PUM2, RANBP1, RAB33B, WDR44, CASK, ZNF326, NFIC, DDX1, ARHGEF1, EEFSEC, RAC2, YWHAE, SF3A1, MAGED2, PSD3, EPS15L1, NACC1,
SLC25A5, FAU, NUP188, PAK4, RAB18, CPNE1, WDR18, XPO7, BAZ1A, ARL8A, PSMC1, PSMC4, WASF2, WDR33, FYB1, TAP1, GDI2, RPL36, DDX41, TUBA4A, H2BC11, KDM1A, GAB1, INTS12, PIK3C2B,
STEAP3, CCT4, KIF11, DNM3, ANXA6, PLEK2, SEH1L, VTI1A, PRKAR2A, MBD3, MAP2K2, SLC25A6, PSMD12, SMARCE1, ENO1, LMO7, HNRNPC, LDHB, ACTL6A, PIK3CB, RPL14, PPM1A, BRD8, TTK, RMND1,
RAB7A, CFL1, RAB14, SEC61B, GIT1, TES, ZYX, STXBP3, DIAPH3, SEC61A1, EMD, BET1, MDN1, INTS13, RBM14, DDX39B, RAD50, SCAMP3, USP39, NR2F2, RUVBL1, NCAPD2, ANKRD11, TSG101, KIF5B,
NCKAP1, SLAIN2, RPL23A, EIF4G2, KIF1A, CCT7, SF3B2, RAN, DIAPH1, DGKK, PRPF8, PRMT5, AP2A1, EIF3I, EIF4A3, MSH2, LDLRAP1, TUBGCP3, KPNB1, SIRPA, SRSF11, RAB1A, RACGAP1, EPS8L3, UPF1,
VAPB, BCR, RSU1, RBBP7, FLNB, RHOT1, KRT36, THOC2, GTF2I, SFPQ, CRK, POLD1, PARVB, ARL1, CDKN2AIP, RPL3, SNX5, CALR, NELFCD, TRAPPC4, TUBB, MAPKAPK3, SIGMAR1, SMARCAD1, TUFM,
STAMBPL1, TIAL1, CNPY3, KIF2C, ANXA11, GSPT1, RPS19, PRPF19, ORC2, ANLN, FLOT1, DNAJA1, RPS6KA4, CACYBP, CKAP5, FIP1L1, GTPBP4, PLRG1, MAP4K3, HSPG2, OXSR1, PIK3R3, THOC1, ITGB1, BUB1,
HNRNPA1, CSNK1A1L, MOSPD2, GOLIM4, SLC25A13, PUF60, ATP6V1H, UNC93B1, BCL7C, DEPDC7, PHGDH, SH3PXD2A, VPS4A, PPP2R1B, COPB2, PSMC3, TRIM24, MCCC2, SCYL2, EFTUD2, SHOC2, OLA1, DDX19B, EIF3E, CTNNB1,
UBASH3B, U2AF1, HNRNPM, RPL27A, WIPF2, SNRNP70, PRKDC, PCF11, PDCD4, EIF6, AHNAK, USE1, FGD6, PTP4A1, PSMA3, ACOT11, TP53BP2, CDK9, RAB13, POLR1C, RPL21, PPIH, RIOK1, CHMP1B, HUNK,
VPS33B, MYO1D, SRSF5, RAB19, PSTPIP2, PTPRJ, RHOBTB1, ATP6V0C, RPL18, CDK12, SND1, HTT, CSNK2A2, COPE, JAK1, SEC23B, KIF20B, GTF3C3, TP53BP1, EIF2B2, STIP1, RHOU, MYL4, PI4KA, LGALS1,
LAMP1, DOCK5, HBS1L, AURKB, SMARCD1, DOCK2, KMT2D, MSI2, PAXIP1, RAB10, PYCR2, MYO7B, TUBG1, DNM2, WDR6, BCAS2, HGS, AARS1, ATP5PO, RPS24, ABR, MYO15B, RAC3, RTCB, RRAS2,
GOPC, PSME3, RAB5C, PTK6, YWHAH, GTF3C2, PDCD6, CCT6A, BZW2, RANGAP1, RAB9A, RCC1, SRP54, SPTAN1, RTN3, DSP, DMAP1, ELAVL1, CCND1, ACTR2, HSPA1B, RHOV, NAA15, CANX, GBF1,
SCFD2, ASAP1, LRRC47, RAB35, ATP6V0D1, TALDO1, DDX3X, KIFC1, DDX5, SNRNP200, RBM45, CDK1, SYNJ2BP, GTF3C1, SLC25A33, PKP3, TJP2, RPL8, DSC1, HCFC1, HSPD1, GNAI3, HDLBP, RPS3, VAC14,
CHEK1, UHRF1, ERGIC1, FASN, ILK, ARID1A, RIF1, PSMB1, RFC2, ECSIT, ARHGAP20, VAV2, SDF4, SLC30A9, IQGAP1, CHMP5, LGMN, EBNA1BP2, SEPTIN2, PSMA5, UBL4A, MSH6, VTA1, ACTB, EXOC5,
PRAF2, SRRM1, H1-5, RPS14, SNRPA1, EXOC8, VPS16, ATRX, DDX21, YTHDC2, SRSF3, VCL, EPPK1, RAB23, RPL13A, STXBP2, ATP6V1G1, EPB41L2, PPP1CC, RHOJ, STOML2, PITPNB, NSMCE3, RPL12, CPSF4,
EPS8, STARD5, EXOSC6, SNX13, PLIN3, ZNF638, BUB3, RAD21, DOCK1, ALYREF, SPTA1, RBBP5, SMARCB1, DARS1, SAR1A, RAB6A, PHB1, RABEP1, MYL12B, YWHAG, PDS5A, HOOK1, FHOD1, PSMC2, ZWILCH,
EEF1B2, SF3A3, MCM4, RHOBTB2, CAB39, PLS1, PITPNA, CPSF2, DCTN2, ANXA3, VPS18, WIPF3, ERGIC3, IPCEF1, PPP1R9B, PLEKHF2, SYMPK, CHD7, SNPH, TBC1D4, EIF2S3, EXOC6, ARF1, ATP6V1A, TAGLN2,
SLC2A1, PTPN18, ATP6V1D, RACK1, VPS51, RINT1, CHERP, ANXA9, HNRNPU, PARP4, COPB1, PRKCD, SMAD2, CCT5, SMARCA5, ATP5F1C, IRS1, PIK3R1, RPL35, HNRNPA0, PWP1, RCOR1, EGFR, ILKAP, RAP2B,
COG3, TFRC, RPL24, VIPAS39, RAB8A, INTS1, PIK3AP1, COPG1, NSF, POGZ, VPS26A, ADNP, YY1, TOP1, ZWINT, TXLNA, TAF9, MAPK1, PLA2G4A, CISD2, RPL10A, NUP155, DDX46, VPS4B, VDAC1,
SNX4, RADIL, MAP2K3, ATM, DHX9, SMCHD1, WASHC2A, IRS4, HNRNPD, BCAP29, SFT2D3, CHD3, MYCBP, AGFG1, NOLC1, RPS2, CDC42BPB, RPS16, DYNC1H1, CCT8, GOSR1, XRN2, SCFD1, SYK, ANXA4,
SRSF1, SH3PXD2B, RALY, HSP90AB1, GTF3C4, CENPV, RPS6KA5, MCM6, PLCG1, PLEKHH1, EHD4, NIBAN2, HNRNPK, CUL1, KHDRBS1, TJP1, CTNND1, MYOF, MRE11, PPM1B, PPP4R3A, EXOC4, MLKL, RANBP2, NUP205,
PLEC, ARHGAP12, PFKM, NUDC, TM9SF1, RBM39, DOCK6, EXOSC10, SEPTIN8, BRIX1, CDC16, CPSF1, FRMPD3, GIGYF2, LGR5, SEPTIN14, PRPF40A, MTA2, SCARB2, GRB2, GMPS, IST1, UCHL3, PARVA, AKT1S1,
RAB5B, RPL17, RAB2A, USP8, PDCD6IP, RAPGEF4, SMC4, PDCD10, PURA, NUF2, CTTN, SEPTIN7, ATP6V1E1, USP48, RFC3, PLEKHA5, SNX14, ACO2, SNX1, LMNA, PSMD1, UBE2N, CADPS2, CBL, BLOC1S5,
RPL5, CPSF7, EIF2B4, RAD18, STX4, CBLB, RBBP6, MYH9, ARFGEF2, SHC1, MRPL43, SNX12, TXLNG, ANXA7, RAB17, RHOG, SEC23A, DDX42, ACTR1A, ENAH, FUS, RHOH, RHOC, FYTTD1, SMC3,
DDX39A, METTL13, SCP2, CAD, KPNA1, MTOR, HIRA, ANXA5, RPL13, GNB1, EPS8L2, CHMP2A, CCDC50, TRIP13, ARF4, PPP5C, PLEKHA2, VASP, EPN1, VAV3, SEC31B, ARL6IP1, VPS28, PRKAB1, RAC1,
EIF2B1, ARF5, KRT1, MAP2K4, STRAP, PRKAG1, RALB, DIDO1, LRRC40, LRRK1, BZW1, RBM17, POLR2A, TWF1, DYNC1I2, OSBP, LCP2, COPS3, RPL31, STAMBP, HNRNPR, CDC5L, CLTA, GNAI2, PIK3R4,
PSMA6, RAP1A, IQGAP3, ACAT1, COMMD3, RIMS1, PIK3R2, CLTC, MLH1, KIRREL1, EIF2D, INPPL1, THRAP3, EIF3B, VIM, FUBP1, MAPK7, PBRM1, ACIN1, STAG1, BUB1B, BIN1, CCT2, SNAP23, AFG2B,
INTS3, ACAP2, CAPZB, BABAM1, TPX2, KIF27, ITGA4, LYPLA2, TARDBP, AGER, SOS1, ANP32B, TNFRSF10B, HSPA8, MAP2K7, KTI12, BLOC1S6, COG4, TAF12, GNA11, TRIM28, STX18, CCT3, ANXA2, AQR,
NDUFS3, STX5, SYNCRIP, SWAP70, SPINDOC, SQSTM1, LRWD1, STAT1, AGK, YTHDF2, COPS5, TUBB4B, CD2AP, NCOR2, KLC1, NDC80, ATP6V1C2, RING1, RABAC1, INPP5D, MSN, ATP6V1B2, ASAP2, RHEB, CSE1L,
STAM, PLA2G4B, SEL1L, RPS7, NUCLEOLIN, SRM, NAPG, PDS5B, TLN1, PSMD2, GEMIN4, CPSF3, TRUB1, PGAM5, HNRNPH1, RAP1B, XPO1, PPP2R1A, TFG, STX3, TMED10, SGK3, PSMD3, NIPBL, UBC,
SOS2, MATR3, LUC7L2, SRP72, STX17, RAB11B, MAPK8IP3, SMC2, CCNT1, ELMO3, RFC5, NDUFS1, ARHGEF2, RPS6KB2, TAOK1, FANCI, SRRM2, YBX3, GLYR1, GLRX3, SNRNP40, MYL6, HBG1, SKP1, SKAP2,
SRSF6, PTPN1, TBL1XR1, KIF4A, KCTD12, AP3B1, CHMP1A, XRCC6, TRIP12, DNAJC13, DST, CSK, LRP10, CDC23, SNAP29, BCCIP, GNA14

Link: http://www.ncbi.nlm.nih.gov/gene/116985
